# Natural killer (NK) cells, Marrow

Organism: Mus musculus
Source: singleCellBase
Tissue: Marrow

Markers, PMID 33154494 (4):
Gzma, Klre1, Klrd1, Klrk1

Papers: The bone marrow microenvironment of pre-B acute lymphoblastic leukemia at single-cell resolution
